GO term: Atg8-family conjugating enzyme activity
Species: Gallus gallus
Database: Gene Ontology annotations
Description: Isoenergetic transfer of an Atg8 family modifier from one protein to a phosphatidylethanolamine or phosphatidylserine on a membrane, via the reaction X-Atg8 + Y = Y-Atg8 + X.
Identifier: GO:0141046
Synonyms: APG8 conjugating enzyme activity; Atg8-like conjugating activity
Parent terms: is a ubiquitin-like protein conjugating enzyme activity
Aspect: molecular function
Evidence codes: IBA biological aspect of ancestor; IEA electronic annotation

Genes annotated directly (1):
- ATG3 (autophagy related 3): enables, IBA; IEA
